positive regulation of satellite cell activation involved in skeletal muscle regeneration
Macaca mulatta, Gene Ontology annotations

Any process that activates, maintains or increases the frequency, rate or extent of activation of satellite cell involved in skeletal muscle regeneration. The activation of satellite cell is the process that initiates satellite cell division by causing it to move from quiescence to the G1 stage of the cell cycle. The cell swells and there are a number of other small changes. The cells then start to divide. Following cell division the cells will differentiate.

Identifier: GO:0014718
Parent terms: is a regulation of satellite cell activation involved in skeletal muscle regeneration; is a positive regulation of skeletal muscle tissue regeneration; is a positive regulation of cell activation
Regulates: positively regulates satellite cell activation involved in skeletal muscle regeneration
Aspect: biological process
Evidence codes: IEA electronic annotation

Genes annotated directly (2):
- CAPN3 (calpain 3): involved in, IEA
- SOX15 (SRY-box transcription factor 15): involved in, IEA
